pp38
Homo sapiens, Harmonizome dataset GeneRIF Biological Term Annotations

Set type: biological term
Association: gene-biological term associations from literature-supported statements describing functions of genes
Measurement: association by literature curation

Genes (18):
PLAU, MMP13, PRMT1, MECP2, IFN1@, STAT3, MAPK14, FURIN, MMP9, MMP2, PTGS2, IL6ST, MAPK8, MAPK9, PRMT5, MAPK3, MAPK1, NFKB1
